# Tmem2

Organism: Mus musculus
Source: miEAA, NPInter mature

microRNAs (9):
mmu-miR-98-5p mmu-miR-125b-2-3p mmu-miR-673-3p mmu-miR-455-3p mmu-miR-139-3p mmu-miR-224-5p mmu-miR-452-3p mmu-miR-3470a mmu-miR-1961
